Organism: Homo sapiens
Source: Harmonizome dataset GO Biological Process Annotations 2023
Set type: biological process
Association: gene-biological process associations from curated gene annotations
Measurement: association by literature curation

Genes (17):
CHRNB3, ACHE, APOE, NQO1, SLC5A7, CHRNB2, CHRNA4, COLQ, CHRNA3, RAPSN, CHRNA7, CHRNB1, CHRNE, CHRFAM7A, CHRNA10, RIC3, CHRNB4

Gene set: synaptic transmission, cholinergic
The process of communication from a neuron to a target (neuron, muscle, or secretory cell) across a synapse using the neurotransmitter acetylcholine. (Gene Ontology, GO_0007271)
Link: http://amigo.geneontology.org/amigo/term/GO_0007271
